congenital myasthenic syndrome 4A
Rattus norvegicus, Alliance of Genome Resources disease annotations

A congenital myasthenic syndrome characterized by postsynaptic neuromuscular junction defects, early-onset progressive muscle weakness, and prolonged opening and activity of the acetylcholine receptor channel that has material basis in heterozygous or rarely biallelic mutation in the CHRNE gene on chromosome 17p13.

Identifier: DOID:0110678
Synonyms: CMS1A1; CMS4A; CMS Ia1; congenital myasthenic syndrome 4A, slow-channel; Congenital Myasthenic Syndrome Type Ia1; congenital myasthenic syndrometype Ia1
Parent terms: is a autosomal dominant disease; is a autosomal recessive disease; is a congenital myasthenic syndrome 4
Evidence codes: IEA electronic annotation

Associated genes (1):
- Chrne (cholinergic receptor nicotinic epsilon subunit): implicated via orthology, IEA based on CHRNE (Hsa), Chrne (Mmu)
